Organism: Homo sapiens
Source: ChEA3 tissue library, other lower GI
Content: genes co-expressed with the factor in samples of this tissue

Co-expressed genes (300):
SLC39A4, PCYT2, ACADS, MIGA2, BAIAP2L2, PEBP1, MAP2K2, PPP1R16A, ACADVL, TKFC, UQCRC1, MAP3K11, NAPRT, TRAF4, ELMO3, ESRRA, FAAH, FBXL6, CDC42BPG, PKP3, TJP3, ACY1, CYC1, FBXW5, MPST,
ARHGEF16, INF2, HIP1R, ZBTB7B, CHMP1A, TTC38, AGPAT2, CYSTM1, EPN1, MIR1199, TPRN, SPHK2, ANKRD9, DNM2, STAP2, GPR35, CBLC, INPP5J, SLC67A1, CLDN15, POR, SACK1E, ATG4D, GPT, DGKQ,
ACBD4, SCAMP5, PEPD, ABCD1, RAB17, SFRP5, COMTD1, OSGIN1, CBR1, TMEM82, AKR7A3, REEP6, TMEM54, TMEM259, EPS8L2, HEXD, MCRIP2, HECTD3, PRELID1, FZR1, TMUB1, SIRT7, RNPEP, LTK, HAPLN4,
PTK6, KIAA2013, CASP16P, MED15, RNPEPL1, CREB3L3, TRPM4, GAK, ITPKA, CDK18, DGAT2L7P, NR2F6, TMEM253, RAPGEFL1, CARD10, GNG13, NHERF4, SMIM24, PLIN3, B3GNT8, RHOT2, SLC27A4, ZER1, NGEF, LRRC75B,
SELENOO, MLX, DGAT1, FBP1, PRKCD, GMDS, MICALL2, TCIRG1, TM4SF5, ACO2, TMEM132E, ATG4B, VILL, GPRIN2, PRR5, ANXA11, CFL1, MVP, C1QTNF12, CEACAM18, ACY3, OSBPL7, TIGD3, PCK2, RPS6KA1,
SEC14L2, HDHD3, ARPC1A, TMEM25, MAP2K3, IL17RC, TMEM150B, ITPK1, BAK1, OGFR, TST, RAB40C, CORO1B, AKR1C3, PDX1, DVL1, PTPN18, THOP1, CYP2D6, ADCK5, ULK3, PLEKHJ1, GET4, ENTPD8, SLC13A2,
EPHA1, UBALD2, DHDH, PNPLA2, MLXIPL, EFHD2, FASTK, SLC16A5, PDXP, EPS8L3, CKMT1B, KLC4, RASSF7, PPP1R14D, PRKCZ, GUCD1, CDK10, CLUH, NAGS, SLC29A2, TTC7A, IGSF23, RBBP8NL, HOOK2, TNIP2,
LLGL2, CENPVL3, DQX1, GGT6, NHERF1, PAK4, AKR1B10, CAMSAP3, PPP4C, C11orf86, LMTK1, SLC52A1, GATA4, CRAT, SHMT1, HEBP1, HAGH, PRAP1, TMEM125, GAS2L1, NPC1L1, GSDMD, ROGDI, CRYL1, AKR1A1,
GGN, UCKL1, ZNF488, GLTPD2, SDCBP2, ARHGDIA, ENTPD6, ANO9, SERPINA12, IL17RE, MMP15, ASPDH, PLCB3, DOHH, KHK, KRT19, EXOC3L4, PRR15L, GBA2, RILP, ZMYND15, CAPN15, LAD1, ACAA1, SLC25A23,
BCAR1, OGDH, PNPLA6, ADAP1, DGKZ, TM6SF2, CPT1B, S100A14, ASL, CRYBG2, CES3, ACSS2, PHGR1, RAB8A, BEGAIN, CCDC63, CPNE6, DHRS11, GNA11, TNFRSF14, TRIM15, URGCP, CMBL, ALDH16A1, ARRDC1,
CHKB, STARD10, PRSS8, MGAT4B, KIF1C, KRT8P38, TBX10, SLC2A5, LSR, AC004754.3, GALNT6, CAPN1, FAM3A, SRC, LRCH4, RP11-644F5.15, TP53I3, MISP, NCLN, CPSF1, SEMA6C, USP2, GSK3A, SPPL2B, ADAT3,
SUCLG1, C6orf136, GUCA2B, SLURP1, NECAB3, TNIP1, SIGIRR, BAG6, SLC46A1, CCDC88B, BRME1, KIFC2, COX5A, AL135787.1, PPP6R1, UNC93B1, TP53I13, CLTB, ARHGAP27, UBA7, KCNK5, ALS2CL, GALM, HPCAL1, RTCB

Transcription factor: CC2D1A (coiled-coil and C2 domain containing 1A)
